Organism: Mus musculus
Source: miEAA, miRTarBase mature

microRNAs (3):
mmu-miR-329-3p mmu-miR-362-3p mmu-miR-5099

microRNA set: Nom1
